STARD5
Homo sapiens, miEAA, miRTarBase mature

microRNAs (20):
hsa-miR-1200, hsa-miR-1236-3p, hsa-miR-224-5p, hsa-miR-24-1-5p, hsa-miR-24-2-5p, hsa-miR-26b-5p, hsa-miR-3074-5p, hsa-miR-30c-5p, hsa-miR-3124-3p, hsa-miR-335-5p, hsa-miR-3682-3p, hsa-miR-378a-5p, hsa-miR-4263, hsa-miR-4452, hsa-miR-4502, hsa-miR-4635, hsa-miR-5007-5p, hsa-miR-526b-5p, hsa-miR-578, hsa-miR-7152-5p
